# nuclear exosome (RNase complex) (GO:0000176)

Organism: Mus musculus
Source: miEAA, GO Annotations indirect mature

microRNAs (28):
- mmu-miR-706
- mmu-miR-674-5p
- mmu-miR-10b-5p
- mmu-miR-509-5p
- mmu-miR-759
- mmu-miR-804
- mmu-miR-298-5p
- mmu-miR-3082-5p
- mmu-miR-297a-5p
- mmu-miR-5135
- mmu-miR-290a-5p
- mmu-miR-717
- mmu-miR-665-3p
- mmu-miR-3097-3p
- mmu-miR-139-5p
- mmu-miR-211-5p
- mmu-miR-204-5p
- mmu-miR-339-5p
- mmu-miR-3089-5p
- mmu-miR-380-3p
- mmu-miR-3074-1-3p
- mmu-miR-343
- mmu-miR-340-5p
- mmu-miR-10a-5p
- mmu-miR-3473d
- mmu-miR-1195
- mmu-miR-292a-5p
- mmu-miR-709
